# basal cortex

Organism: Macaca mulatta
Source: Gene Ontology annotations
Aspect: cellular component
Evidence codes: IBA biological aspect of ancestor; IEA electronic annotation

The region that lies just beneath the plasma membrane on the basal edge of a cell.

Genes annotated directly (5):
- CLASP1 (cytoplasmic linker associated protein 1): located in, IEA | is active in, IBA
- CLASP2 (cytoplasmic linker associated protein 2): located in, IEA | is active in, IBA
- PHLDB1 (pleckstrin homology like domain family B member 1): is active in, IBA | located in, IEA
- PHLDB2 (pleckstrin homology like domain family B member 2): is active in, IBA | located in, IEA
- PKD2 (polycystin 2, transient receptor potential cation channel): located in, IEA

Identifier: GO:0045180
Parent terms: is a cell cortex region; part of basal part of cell
